# Deafness autosomal dominant nonsyndromic sensorineural 3

Organism: Homo sapiens
Source: Enrichr library Rare Diseases AutoRIF Gene Lists
Set type: genes associated with a disease
Resource: https://amp.pharm.mssm.edu/geneshot/

Genes (25):
- ACTG1 (actin gamma 1)
- CAPS (calcyphosine)
- CAPS2 (calcyphosine 2)
- CDC42 (cell division cycle 42)
- CEACAM16 (CEA cell adhesion molecule 16, tectorial membrane component)
- CEACAM5 (CEA cell adhesion molecule 5)
- COCH (cochlin)
- COIL (coilin)
- DIAPH3 (diaphanous related formin 3)
- GPI (glucose-6-phosphate isomerase)
- GRHL2 (grainyhead like transcription factor 2)
- GSDME (gasdermin E)
- HOMER2 (homer scaffold protein 2)
- KCNQ4 (potassium voltage-gated channel subfamily Q member 4)
- MYO6 (myosin VI)
- NLRP3 (NLR family pyrin domain containing 3)
- OTOF (otoferlin)
- P2RX2 (purinergic receptor P2X 2)
- POU4F3 (POU class 4 homeobox 3)
- SKI (SKI proto-oncogene)
- SLC17A8 (solute carrier family 17 member 8)
- TCF3 (transcription factor 3)
- TECTA (tectorin alpha)
- TMC1 (transmembrane channel like 1)
- WFS1 (wolframin ER transmembrane glycoprotein)
